Organism: Homo sapiens
Source: Gene Ontology annotations
Aspect: biological process
Evidence codes: ISS sequence or structural similarity

Genes annotated directly (1):
- SLC44A4 (solute carrier family 44 member 4): involved in, ISS

Further genes annotated to more specific terms (1):
TMEM132E

GO term: neuromast hair cell development
The process whose specific outcome is the progression of a neuromast hair cell over time, from its formation to the mature structure. A neuromast hair cell is a hair cell that acts as a sensory receptor of the neuromast; it is morphologically polarized as a result of the relative position of the single kinocilium and the clusters of stereocilia on its apical surface. Cell development does not include the steps involved in committing a cell to a specific fate.
Identifier: GO:0035675
Parent terms: is a neuron development; part of neuromast hair cell differentiation
Child terms with annotated genes: posterior lateral line neuromast hair cell development (1)
